negative regulation of phosphatase activity
Nakaseomyces glabratus CBS 138, Gene Ontology annotations

Any process that decreases the rate or frequency of phosphatase activity. Phosphatases catalyze the hydrolysis of phosphoric monoesters, releasing inorganic phosphate.

Identifier: GO:0010923
Parent terms: is a regulation of phosphatase activity; is a negative regulation of dephosphorylation; is a negative regulation of hydrolase activity
Aspect: biological process
Evidence codes: IMP mutant phenotype

Genes annotated directly (1):
- PHO80 (Pho80p): acts upstream of or within, IMP PMID:19332882
